Organism: Rattus norvegicus
Source: miEAA, GO Annotations indirect mature

microRNAs (7):
- rno-miR-101a-3p
- rno-miR-139-5p
- rno-miR-290
- rno-miR-29a-3p
- rno-miR-29b-3p
- rno-miR-30a-5p
- rno-miR-30b-5p

microRNA set: protein localization to nucleus (GO:0034504)
